Organism: Candida tropicalis MYA-3404
Source: Gene Ontology annotations
Aspect: molecular function
Evidence codes: IEA electronic annotation

Genes annotated directly: enables, IEA (7):
- CRZ1 (DNA-binding transcription factor)
- CTRG_03606 (uncharacterized protein)
- GRF10 (Grf10p)
- NGS1 (Ngs1p)
- RPN4 (stress-regulated transcription factor)
- UPC2 (Upc2p)
- ZCF20 (Zcf20p)

GO term: DNA-binding transcription activator activity, RNA polymerase II-specific
A DNA-binding transcription factor activity that activates or increases transcription of specific gene sets transcribed by RNA polymerase II.
Identifier: GO:0001228
Synonyms: RNA polymerase II transcription regulatory region sequence-specific DNA binding transcription factor activity involved in positive regulation of transcription; transcriptional activator activity, RNA polymerase II transcription regulatory region sequence-specific DNA binding
Parent terms: is a DNA-binding transcription factor activity, RNA polymerase II-specific; is a DNA-binding transcription activator activity
